# cervix development

Organism: Homo sapiens
Source: Gene Ontology annotations
Aspect: biological process
Evidence codes: IEA electronic annotation; ISS sequence or structural similarity

The reproductive developmental process whose specific outcome is the progression of the cervix over time, from its formation to the mature structure.

Genes annotated directly (1):
- LHX1 (LIM homeobox 1): involved in, ISS; IEA

Identifier: GO:0060067
Parent terms: is a reproductive structure development; is a animal gross anatomical part developmental process
